Organism: Homo sapiens
Source: miEAA, miRWalk GO mature

microRNAs (48):
hsa-let-7b-5p, hsa-let-7d-5p, hsa-miR-1-3p, hsa-miR-100-5p, hsa-miR-103a-3p, hsa-miR-10b-5p, hsa-miR-122-5p, hsa-miR-1226-3p, hsa-miR-124-3p, hsa-miR-1260b, hsa-miR-1270, hsa-miR-1301-3p, hsa-miR-142-3p, hsa-miR-15b-5p, hsa-miR-16-5p, hsa-miR-185-5p, hsa-miR-18a-3p, hsa-miR-19b-3p, hsa-miR-218-5p, hsa-miR-222-3p, hsa-miR-24-3p, hsa-miR-25-3p, hsa-miR-299-3p, hsa-miR-29b-2-5p, hsa-miR-30a-5p,
hsa-miR-30c-5p, hsa-miR-324-3p, hsa-miR-342-5p, hsa-miR-361-5p, hsa-miR-374b-5p, hsa-miR-375-3p, hsa-miR-423-3p, hsa-miR-484, hsa-miR-506-3p, hsa-miR-522-3p, hsa-miR-559, hsa-miR-589-5p, hsa-miR-620, hsa-miR-624-3p, hsa-miR-7-5p, hsa-miR-744-5p, hsa-miR-92a-3p, hsa-miR-92b-3p, hsa-miR-93-5p, hsa-miR-935, hsa-miR-937-3p, hsa-miR-98-5p, hsa-miR-99a-5p

microRNA set: GO0006783 heme biosynthetic process
